NARF-IT1
Homo sapiens, Enrichr library lncHUB lncRNA Co-Expression

Set type: genes whose expression correlates most with the named gene across public RNA-seq samples
Resource: https://amp.pharm.mssm.edu/lnchub/

Genes (100):
KMT2D OCLM MPHOSPH9 SEC31B SPDYE9 RGL4 NUTM2G RNF24 ITGA4 ATG16L2 TSSK3 P2RY8 ZNF70 SPDYE5 DNAH1 SPN TEC HELZ ANKRD61 PARVG FLT3 NFE2 SPDYE8 DNHD1 SPDYE1
MACROH2A1 DOCK8 CARD8 SPDYE6 GAPT ZMYM6 CCDC62 ARRDC5 MSH5 NPIPB5 NCKAP1L HNRNPH1 TSPAN32 CSF3R ARL17B ATAD5 CD33 GAB3 RGS18 GOLGA8R NKTR S100PBP TEX52 PIKFYVE SPDYE16
ANKRD44 BAHCC1 CCDC200 LRRC37B KANSL1 EBLN2 TNRC6B FAM186B BTBD18 RSKR SPDYE2 ZNF445 ADGRE2 LRRC37A2 USP15 RASGRP2 C11orf21 ATP8B4 CNTRL CCNL1 LINGO3 ZNF852 OGT INPP5D DOCK2
NPIPB9 SPDYE2B MDM4 HSH2D NPIPB2 AGO4 MIS18BP1 ZNF333 ARID1B TUT4 POLG2 NPIPB8 ARL17A BIN2 RBM33 PAN3 ZNF169 ZNF207 LRRC37A TSSK4 S100Z NPIPB6 SPDYE21 DENND3 AGO3
